Organism: Homo sapiens
Source: miEAA, NPInter precursor

microRNAs (1):
hsa-mir-6838

microRNA set: ZMIZ1-AS1
